Cell type: M1 macrophage, Nasopharynx, Nasopharyngeal Cancer
Species: Homo sapiens
Database: CellMarker 2.0
Cell Ontology: CL:0000863
Papers: Dissecting the heterogeneity of the microenvironment in primary and recurrent nasopharyngeal carcinomas using single-cell RNA sequencing. Oncoimmunology 2022 (PMID 35096485)
Tissue: Nasopharynx
Condition: Nasopharyngeal Cancer

Marker genes (1):
- FCGR3A (Fc gamma receptor IIIa): experiment (PMID 35096485)
